Set: ICC9
Species: Homo sapiens
Database: Enrichr library DepMap CRISPR GeneDependency CellLines 2023
Set type: genes whose CRISPR knockout reduces the fitness of a cancer cell line
Resource: https://depmap.org/

Genes (415):
AARS2, ABHD17A, ABI1, ACAD9, ADAP2, ADAT2, ADAT3, AHCYL1, AIFM1, AK1, ANKRD49, ANTXRL, APH1A, AQP7, ARF1, ARF6, ARHGAP29, ARHGEF7, ARPC2, ASCC3, ASH2L, ATAD5, ATP5ME, ATP5MG, ATP5PF,
ATP5PO, ATP6V0E1, ATXN10, AURKAIP1, BARHL1, BCS1L, BLM, BLTP2, BMPR1A, BRD7, BRK1, BRPF1, C18ORF21, CA5A, CAND1, CARS2, CCDC106, CCDC144A, CCDC93, CD151, CD276, CD2BP2, CDK6, CEND1, CENPP,
CEP97, CHD8, CHMP1A, CHUK, CIT, CMIP, CNN2, CNOT7, CNOT9, CNPY2, COA3, COA5, COA6, COA7, COG4, COPRS, COQ2, COX10, COX11, COX14, COX15, COX4I1, COX5B, COX6B1, COX6C,
COXFA4, CPNE7, CREBBP, CSDC2, CTC1, CTDNEP1, CTRB2, CWC25, CXCL1, CYC1, CYP4F11, DCAF15, DCP2, DCTN1, DDA1, DICER1, DMRTA2, DNLZ, E2F3, EAF1, EARS2, ECSIT, EFR3A, EGFR, EHMT2,
EIF5AL1, EIF5B, ELOVL1, ENSA, ERAL1, ERBB2, ERMP1, ESRRA, FAF2, FAM120A, FAM50A, FARS2, FASTKD5, FBXO11, FEM1A, FERMT1, FOSL1, FOXO3, FRG2C, FURIN, GAB1, GADD45GIP1, GALP, GATB, GCSH,
GFM1, GJA3, GLRX5, GOLGA8M, GOLGA8R, GOSR1, GPAA1, GPC2, GRHL2, GRSF1, GZMH, H1-7, H2BC26, H2BC3, H3-3B, H3C11, HAPLN2, HARS2, HCN2, HIGD2A, HLA-C, HMGN1, HNRNPA1, HNRNPA1L2, HSBP1,
HSD17B10, ICE2, IFITM2, IFNA21, IGLON5, IKBKG, ILK, INTS13, INTS14, INTS15, IRS2, ISCA1, IST1, ITGA3, ITGB1, JAZF1, JMJD6, JUNB, KCTD10, KDF1, KDM8, KIF14, KMT2B, KPNA6, KRAS,
KRTAP10-1, KRTAP10-11, KRTAP10-9, KRTAP19-3, KRTAP5-1, KRTAP5-3, LARS2, LCE1B, LCE3C, LGALS9, LGALS9B, LIN37, LRRC15, LRRC37A2, LRRC37B, LSM12, MAEA, MARCHF5, MARK2, MBTPS2, MED7, MIMS1, MOGS, MPRIP, MRE11,
MRPL12, MRPL14, MRPL15, MRPL16, MRPL17, MRPL19, MRPL20, MRPL22, MRPL23, MRPL24, MRPL28, MRPL3, MRPL46, MRPL50, MRPL51, MRPL54, MRPL9, MRPS15, MRPS17, MRPS18B, MRPS2, MRPS25, MRPS26, MRPS27, MRPS28,
MRPS35, MRPS6, MRPS7, MRPS9, MSL1, MT1G, MT2A, MTERF3, MTO1, MTRF1L, MYBL2, MYO10, MYO1H, MYO9B, NACA2, NARS2, NCKAP1, NCSTN, NDE1, NDUFA1, NDUFA10, NDUFA13, NDUFA2, NDUFA3, NDUFA6,
NDUFA8, NDUFA9, NDUFAF3, NDUFAF4, NDUFAF5, NDUFAF7, NDUFB11, NDUFB2, NDUFB4, NDUFB5, NDUFB6, NDUFB8, NDUFC1, NDUFS1, NDUFS2, NDUFS3, NDUFS7, NDUFV1, NDUFV2, NECTIN4, NME2, NOSIP, NRBF2, NSMCE1, NSMCE2,
NSUN4, NUTM2A, NXT1, OR10A4, OR10C1, OR1E2, OR4C46, OR6C6, OR9A2, ORC3, OST4, PAN2, PARS2, PCM1, PCNX3, PDCL3, PDSS1, PET100, PIGL, PIGS, PIGT, PIGU, PKN2, PNISR, PNKP,
POLG, POLR1G, PPY, PRAMEF18, PRAMEF20, PRB2, PRORP, PRR30, PRSS50, PRUNE1, PSENEN, PSME1, PTTG1, PXN, PYM1, PYURF, QRSL1, RAB42, RAB6A, RAB7A, RADIL, RANBP1, RAPGEFL1, RARS2, RB1CC1,
RFFL, RIPK3, RMI2, RRAGC, RSRC2, RSU1, RTN3, RTN4IP1, RTTN, SETD2, SFTA2, SHC1, SHOC2, SLC25A26, SLC25A38, SLC25A5, SLC4A7, SLC6A6, SLX4, SLX9, SOCS5, SPATA31A7, SSBP1, SSR2, SSR4,
STARD7, STT3A, STX4, STXBP3, SUZ12, TACC3, TAF13, TEAD3, TEFM, TEN1, TFAP4, THOC6, TIMMDC1, TLCD1, TLN1, TM2D1, TMEM242, TMSB10, TNNT2, TNS3, TOR2A, TPRKB, TRIR, TRIT1, TRMT10C,
TRMT61A, TSEN34, TUBE1, TUFM, TWNK, UBA5, UBE2H, UBE2J2, UBE2T, UFC1, UFL1, UNC119, UQCC3, UQCR10, UQCRB, UQCRQ, UTP14A, VEZT, VPS16, VPS29, VPS39, VPS45, VPS52, VPS53, VTI1B,
WAPL, WARS2, WASF2, WDR26, XRCC2, YAP1, YBEY, YEATS2, ZBTB39, ZBTB7A, ZNF285, ZNF322, ZNF674, ZNF91, ZNHIT1
